preaxial polydactyly I
Homo sapiens, Alliance of Genome Resources disease annotations

A polydactyly characterized by the duplication of one or more skeletal components of a biphalangeal thumb and/or hallux that has material basis in homozygous mutation in the GLI1 gene (165220) on chromosome 12q13.

Identifier: DOID:0060987
Synonyms: PPD1; preaxial polydactyly type 1; Thumb polydactyly
Parent terms: is a autosomal recessive disease; is a Preaxial Polydactyly
Evidence codes: IAGP association of genotype and phenotype

Associated genes (1):
- GLI1 (GLI family zinc finger 1): implicated, IAGP
